Human rhinovirus A41 2C (P2-C)
Homo sapiens, Enrichr library Virus-Host PPI P-HIPSTer 2020

Set type: human proteins that interact, or are predicted to interact, with a virus or viral protein
Resource: http://phipster.org/

Genes (22):
ATM, BRCA1, GRB2, PSMD4, RB1, RBL1, RBL2, SFN, SRC, STAT1, STAT3, TAP2, TERF1, TERF2, TK1, VCP, YWHAB, YWHAE, YWHAG, YWHAH, YWHAQ, YWHAZ
